# Top 500 upregulated genes in human nasal epithelial cells with SARS-CoV-2 infection (Mutant, 8 hpi) from GEO GSE162131

Organism: Homo sapiens
Source: Enrichr library COVID-19 Related Gene Sets 2021
Set type: gene sets from coronavirus studies: infection signatures, host interactors and screen hits
Resource: https://maayanlab.cloud/covid19/

Genes (454):
ABCE1, ACAT2, ACLY, ACOT7, ACSL1, ACSS2, ACTB, ACTG1, ACTN1, ADAM15, ADAMTS1, ADAMTSL5, ADCY3, AKAP12, ALDH1B1, ALYREF, AMD1, ANKRD22, ANO1, ANXA1, ANXA10, ANXA2, ANXA8, ANXA8L1, APCDD1,
APRT, AQP3, AQP5, ARHGDIA, ARMC6, ATAD3A, ATP13A2, ATP5F1D, ATP5MC1, ATP5MC3, AUNIP, AURKB, B4GALT2, BCAR3, BEGAIN, BOK, BOP1, CA12, CAMK2B, CAMP, CAPG, CAPN15, CAV2, CAVIN1, CAVIN3,
CCDC3, CCDC85B, CCNA1, CCNA2, CCND1, CCNE2, CD109, CD151, CD320, CD44, CDC45, CDC6, CEBPD, CEMIP, CEP55, CFL1, CHAC2, CHAF1A, CHEK1, CKAP4, CKB, CLSPN, CLTB, COMTD1, COPE,
COTL1, COX8A, CPA4, CREG2, CRIP2, CRYBG2, CS, CSE1L, CTPS1, CYP51A1, DDIAS, DDX21, DHCR24, DHCR7, DIAPH1, DKC1, DNAJB11, DRAP1, DSCC1, DTL, DUSP1, DUSP2, DUSP5, DUSP7, E2F1,
E2F4, EBP, ECM1, EFHD2, EFNB1, EGR1, EHD2, EIF5A, EIF5B, ELN, ELOVL6, EMP1, EMP2, EMP3, ENDOG, ENO1, EPN1, EREG, ERF, ERG28, ETV4, ETV5, FADS1, FADS2, FAIM2,
FARSA, FARSB, FASN, FBXL15, FDFT1, FDPS, FGFBP1, FH, FKBP5, FLNA, FOS, FOSB, FSCN1, FTSJ1, FURIN, GALE, GALNT12, GALNT5, GALNT6, GALNT7, GART, GAS1, GAS2L1, GAS7, GBP1,
GINS1, GINS2, GJB2, GJB3, GLRX3, GMDS, GMNN, GMPPB, GMPR, GNPNAT1, GOLIM4, GOT2, GPATCH4, GPC1, GRWD1, GSN, GSTO1, GTF3A, GYS1, HEATR3, HES5, HEYL, HMGA1, HMGCR, HMGCS1,
HNRNPA1, HNRNPA2B1, HNRNPAB, HNRNPM, HNRNPR, HR, HSD17B12, HSP90B1, HYAL1, IDI1, IER2, IER3, IFRD2, IGFBP6, IL12RB2, INF2, INSIG1, IRAK1, ITGA6, ITPK1, ITPRIPL2, JPT1, JUN, JUNB, KCNQ5,
KIF20A, KIF23, KLF13, KLK10, KPNA2, KRT13, KRT17, KRT18, KRT4, KRT6A, KRT6B, KRT6C, KRT7, KRT8, LAD1, LDHA, LDLR, LETM1, LGALS7, LGALSL, LGR6, LIMK1, LIPG, LMNA, LMNB1,
LMNB2, LPAR5, LRFN4, LRP3, LRP8, LRRC59, LRRC8A, LSR, LSS, LZTS1, MALL, MAP4K4, MBD2, MCM10, MCM2, MCM3, MCM4, MCM5, MCM6, MCMBP, MDFI, METTL8, MFSD12, MFSD2A, MKI67,
MMAB, MMP28, MPC1, MRC2, MRPL12, MRPS12, MRPS26, MRTO4, MSMO1, MSN, MT2A, MVD, MVK, MYBBP1A, MYBL2, NAA15, NAA50, NACC1, NCAPG, NCLN, NDUFS8, NEK6, NGEF, NGFR, NLN,
NMB, NME1, NMU, NOL6, NOLC1, NOP14, NOP16, NPM3, NR4A1, NRARP, NSDHL, NSG1, NUCLEOLIN, NUP188, ODC1, ORC1, OTOP3, P3H2, PA2G4, PADI1, PAICS, PALLD, PARD6G, PC, PCDHGC3,
PCSK9, PDCD5, PDIA3, PDLIM2, PDLIM7, PFKP, PFN1, PGAM1, PGAM4, PGAM5, PGP, PHACTR3, PHB1, PHLDA2, PHLDB2, PKM, PKMYT1, PKP3, PLA2G3, PLA2G4F, PLAT, PLEK2, PLEKHA6, PLP2, PLXND1,
PNPLA3, POTEE, PPP1R14B, PPP2R5D, PRMT1, PRMT3, PRSS3, PSMA7, PSMD3, PSMD6, PSME3, PSMG1, PTBP1, PTGES2, PTMS, PTPRH, PYCARD, PYCR3, RAB27B, RAET1E, RANGAP1, RARRES2, RBL1, RBM3, RBM42,
RDH11, REN, RIN1, RIOK1, RNF126, ROMO1, RPL22L1, RPS6KA4, RRAD, RRS1, RTN4R, RUSC1, S100A10, S100A13, S100A16, S100A2, SACK1D, SAPCD2, SCARB1, SCD, SCNN1A, SEH1L, SERPINB13, SERPINB4, SERPINB8,
SERPINB9, SFN, SH2D5, SH3BGRL3, SHCBP1, SIGMAR1, SLC13A5, SLC16A1, SLC16A9, SLC22A3, SLC25A1, SLC25A13, SLC27A4, SLC35F2, SLC38A12, SLC52A2, SLC6A8, SLIRP, SNRPB, SORBS3, SPCS3, SPDEF, SPRR1A, SPRR1B, SPTSSB,
SQLE, SREBF1, SREBF2, SRM, SRPK1, SRSF2, SRSF3, ST14, STARD4, SYT12, TBL3, TGFB1, TGFB1I1, THEM5, THOP1, TICRR, TIMP1, TK1, TMEM160, TMEM97, TMSB10, TOMM40, TPM1, TPM2, TPM3,
TPM4, TPX2, TRIM47, TRIM7, TTLL12, TUBA1B, TUBA1C, TUBA4A, TUBB, TUBB2A, TUBB6, TUBG1, TXNDC17, TYRO3, UBE2S, UCHL3, UHRF1, UNC93B1, UPK1B, VASP, WDR76, YWHAQ, YWHAZ, ZBED2, ZDHHC14,
ZFP36, ZNF219, ZNF367, ZNF467

Study: GSE162131
